Organism: Homo sapiens
Source: Harmonizome dataset PFOCR Pathway Figure Associations 2024
Set type: pathway
Association: protein-pathway associations extracted from figures in published literature
Measurement: association by literature curation

Genes (11):
C6, CR1, C5, MASP1, C3, C2, C4B, C7, C4A, C9, C1S

Gene set: PMC2780838__F1
The complement cascade (Pathway Figure Optical Character Recognition, )
Study: PMC2780838
Link: https://pfocr.wikipathways.org/figures/PMC2780838__F1.html
